Transcription factor: ZNF219 (zinc finger protein 219)
Species: Homo sapiens
Database: ChEA3, ARCHS4 co-expression library
Content: the 300 genes whose expression follows the factor's most closely across public RNA-seq samples

Co-expressed genes (300):
SMO, RCOR2, ZNF358, FBXL19, CEP170B, PTMS, SIX5, NACC1, ATN1, SALL2, SCRIB, LZTS2, BTBD2, LLGL1, MTA1, TRIM28, NLGN2, PRR12, TEAD2, DAB2IP, LRP3, ERF, B4GALT2, B4GALNT4, CNOT12,
STRN4, PIK3R2, NELFB, PTPRS, OBSL1, CDC42BPB, ADAMTS7, SREBF2, EPHB4, FSCN1, TRAF7, MEGF8, EFS, ARVCF, TRIP6, PTOV1, SCAF1, NR2F6, PLCB3, CHCHD10, EFNB1, PTPRF, PKDCC, DBN1, MLLT1,
SH3GL1, LSM14B, CASKIN2, CIC, PNPLA2, CBX2, ZC3H7B, SOX12, PLXNB1, SELENON, PPDPF, SLC2A4RG, TCF3, FGFR1, FBRSL1, DVL1, CD276, DDR1, SMARCA4, SORBS3, CCHCR1, ZNF787, CPSF1, BCAR1, MIDN,
BAG6, NME4, NCOR2, NOTCH3, INTS1, TMEM259, GIPC1, FAM171A2, KIF26A, CARM1, ADGRL1, PCGF2, CDK16, NECTIN2, NT5DC2, MDFI, CENPB, NCLN, ZNF205, RAB11FIP3, COL18A1, CDH24, ABL1, CTXN1, COL26A1,
PLXNB2, EEF2, GOLGA2P7, WIZ, LIN28A, PPP1R26, ADCY6, PLCG1, EPN1, MFGE8, ZSCAN10, NFE2L1, NHSL3, CACNG7, BOK, PRKCSH, MAP2K2, PRRC2A, MMP15, SKI, PTPN23, PLXNA1, SYNGAP1, SEPHS1, ILF3,
LMNB2, U2AF2, EHMT2, AKT1S1, PABPN1, TAOK2, MAP7D1, TTYH3, DDX54, MAZ, CD81, POLRMT, PRRC2B, CAPN15, CAMSAP3, LRP5, PHLDA3, CACNA1H, KIF1C, HS6ST1, USP5, NECTIN1, TNRC18, FAM234A, TELO2,
PPP1R12C, MARCKSL1, SF3A2, PELP1, HNRNPAB, CNTFR, PTPA, LTBP4, HNRNPL, SNRNP70, SACK1H, UBA1, GPC1, PCDH1, MGAT4B, ZNF768, HDGF, TKT, ISYNA1, SEMA3F, FBN3, H1-10, GPC4, DYNLL2, ZDHHC8,
SBF1, IGF2BP1, RPS9, CHD4, AP3D1, ZNF512B, RPS15AP38, ZNF598, TEAD3, SLC6A8, ZNF629, ZNF865, MYO1C, RCC2, REPIN1, SMG5, TBC1D16, CTDNEP1, GLIS2, DAZAP1, LAMA5, DTX3, PALM, DAPK3, TRAF4,
CLUH, SSBP3, RBM15B, LAMB2, PRR36, CAPNS1, CECR2, PBX2, GIT1, HMGA1, TPRN, PACS2, RAB11B, ZNF618, ANO8, PPP1R16A, ZMIZ2, PODXL, HNRNPUL1, CLDN6, FZD2, SMARCD1, IGF2BP2, CSNK1E, MARK4,
FASN, DLGAP4, INF2, LRFN4, GSK3A, SENP3, ATXN7L3, CRB2, WNK2, TENT5B, LIPE, KDELR1, NIPSNAP1, DPYSL4, CELSR2, MBD3, RING1, GIGYF1, AKT1, MXD4, PIP5K1C, TFE3, CSNK1G2, MEX3D, DAG1,
GNA11, PRPF19, NAT14, LRRN1, PTK7, SOX2, VEGFB, TNS2, NFATC4, VAT1, SLC12A4, OLFM2, HCFC1, SNRPA, MIB2, GYG2, INPPL1, APH1A, RBPMS2, PPP1R14B, TRIM71, TSPAN18, CCDC106, SLC25A10, NDST1,
ARFGAP1, PTPRU, CEP131, PTDSS2, CARHSP1, ZNF423, AGRN, FADS2, HES4, DVL3, TMEM132A, VAV2, CTNNBIP1, ANKRD11, LSS, STK11, CHERP, GNB1, LSR, ATP6V0C, ZNF48, KCTD17, BCL9L, NUCB1, BOC
